Organism: Homo sapiens
Source: Harmonizome dataset PFOCR Pathway Figure Associations 2024
Set type: pathway
Association: protein-pathway associations extracted from figures in published literature
Measurement: association by literature curation

Genes (9):
AKR1C1 AKR1C2 AKR1C3 CYP11A1 CYP17A1 HSD17B6 HSD3B1 SRD5A1 SRD5A2

Set: PMC2862880__F3
Partners in crime: deregulation of AR activity and androgen synthesis in prostate cancer (Pathway Figure Optical Character Recognition, )
Study: PMC2862880
Link: https://pfocr.wikipathways.org/figures/PMC2862880__F3.html
